GO term: CXCR5 chemokine receptor binding
Species: Rattus norvegicus
Database: Gene Ontology annotations
Description: Binding to a CXCR5 chemokine receptor.
Identifier: GO:0031724
Synonyms: type 1 Burkitt's lymphoma receptor binding
Parent terms: is a CXCR chemokine receptor binding
Aspect: molecular function
Evidence codes: ISO sequence orthology

Genes annotated directly (1):
- Cxcl13 (C-X-C motif chemokine ligand 13): enables, ISO
